Organism: Homo sapiens
Source: ChEA3 tissue library, endocrine glands
Content: genes co-expressed with the factor in samples of this tissue

Co-expressed genes (300):
RP11-598D12.2, RP11-973N13.5, IRX1P1, RP11-147B8.1, BMP6P1, RP11-158D2.1, GRPEL2P2, RP1-188K17.2, OR56A1, AC010184.1, COTL1P1, POLR2LP1, RP11-1236K1.11, RP11-1079J22.1, RP11-843B15.1, TMEM97P2, BNIP3P35, IGLVI-63, SEPTIN14P21, RP13-650G11.1, RP3-366N23.4, NANOGP9, GSX1, AC018512.1, BSX,
CTC-503J8.2, FAM90A22, OR6N2, NKX2-6, KRTAP8-2P, AC009237.4, CTD-2579N5.4, KRTAP25-1, LYZL6, AC007064.22, UGT2B29P, KRTAP24-1, RP11-121C1.1, SNRPGP17, OR5H1, RP5-892F13.2, OR4N5, RNF138P2, RP11-419M24.2, FAM231C, OR5H7P, RP11-775A1.2, C2orf69P4, OR2T29, OR7C2,
OR52J2P, RP11-189G24.2, RP11-707M1.9, SAPCD2P4, RP11-812E19.10, RP11-449I17.9, TRIM53CP, RP11-291H24.1, RP11-524L6.4, RP11-665E10.1, KRTAP5-14P, TMIGD1, GAGE12B, TRIM49C, RP5-1193P9.2, OR6P1, SIGLEC20P, RP11-40H19.1, AC009477.7, SCGB1D1, OR11G2, PPP1R26P3, RP11-763B22.11, AC125238.3, BPIFB6,
OR7E155P, RP11-368P15.2, UQCRHP3, RP11-329N22.2, RP11-104D21.1, CCNQP2, AC112719.1, OFD1P11Y, RP11-234P3.2, RP11-184C23.1, RP11-113C12.8, RP11-166B2.9, RP11-433B3.1, RP11-680G24.7, RP11-958N24.4, RP11-578C11.2, DUX4L45, RPL7AP69, MTRNR2L9, TRAJ59, OR7A10, HMGN1P13, KRTAP6-2, ARAFP1, RP11-436P7.2,
RP11-140C18.2, RP1-151B14.9, CTD-3244O18.5, CYP3A52P, RP11-136G2.1, RP11-767C6.1, MTND4LP12, CTC-394G3.1, RP11-89C3.2, AC005255.6, RESP18, RP11-156J23.1, CXorf66, TUBB3P2, RP11-215H18.5, KRTAP13-5P, RP11-298E10.1, RP5-1068B5.1, TRIM60P5Y, RP11-265D19.7, RP11-74B21.1, RP11-272P10.3, RP11-481A20.8, TRAJ60, PHB1P17,
CTD-3051L14.13, XXBAC-BPG118E17.10, RP11-191H23.1, AC140725.7, OR51G1, RP5-1033K19.2, NMNAT1P2, RP11-51C14.1, RP11-61K20.1, RP1-207H1.2, RP11-193H5.9, ELOCP4, RP11-822P1.1, RP5-901A4.5, RP11-500G9.1, SERF1AP1, OR5G1P, MCRIP2P2, TRGJP, MTND4LP17, LL22NC03-84E4.13, OR7E97P, HMGB3P8, BUD31P2, RP5-1116H23.1,
EEF1GP6, TSPY11P, SNRPGP19, RP11-419L9.1, OR1M1, AL445183.1, OR4G3P, MRPS21P7, DEFA8P, OR5BP1P, RP11-107C10.1, OR51H2P, HLA-S, ADAM2, OR5T1, PGBD4P6, CTD-2336O2.4, RP1-321E8.4, OR7E149P, RP11-242C24.3, RP11-138C24.2, MED13P1, MRPL57P7, MTATP6P29, EIF4A3P1,
BRK1P2, CHEK2P3, PRR20FP, RAB28P1, RP1-81D8.6, UGT2A2, IGHV3-57, IGHVII-15-1, RP11-216F5.1, DEFB108A, RP11-745A24.3, AF003529.2, OR4C10P, RP5-1046G13.2, OR2M1P, RP11-101E5.2, RP11-20E23.1, RP11-266I3.8, RP11-5P18.3, RP11-736G13.2, TRAV8-7, AC010731.6, CTD-2335L22.6, GU182351.11, LL22NC03-48A11.14,
NDUFA12P1, OR5H4P, PPATP2, RP11-118E9.1, RP11-279O22.1, RP11-539D10.1, RP11-656A10.1, RP11-745K9.2, RP11-813B8.2, TRIM60P10Y, TSPY25P, USP9YP8, MTND3P19, RP6-43L17.1, RP11-341G2.3, RP11-314A15.3, UBE2Q2P9, RP11-1137G4.4, IGLJ4, DEFB130A, RP11-1236K1.1, KRT128P, RP3-468B3.4, RPS15AP7, DEFT1P,
ARAFP2, TRAPPC2P8, NMS, AC009491.1, AC107399.1, RP11-119F7.6, RP11-275N1.3, RP6-166C19.22, AC236040.1, OR5AS1, GLUD1P4, RP11-501H19.2, RP11-56P9.5, AC002314.4, MTCO2P3, RP13-157F18.2, MTCO2P5, MBD3L4, GS1-345D13.1, IGHVIII-82, OR7E159P, RP11-280K24.6, RP11-379I19.2, RP11-492L8.1, RP11-583F24.7,
RP11-657G5.2, RP11-286H14.2, AC010153.3, RBMY3AP, RP11-810P12.6, AP000350.7, KRTAP3-4P, PIGFP3, RP11-248B24.5, TXNP7, RP11-402D21.3, RP11-626K17.2, RPL7L1P7, AC005176.3, AP000351.4, CTA-125H2.3, GPM6BP3, GS1-541M1.2, RP11-221H10.1, RP11-441A11.1, FTLP19, B4GALNT2P1, OR4A7P, UBL5P3, USP9YP26,
AB019438.66, KRTAP3-3, LEUTX, IGLVI-42, RP11-1324A7.2, OR14C36, AC091069.1, RP11-829H16.1, RP11-841C19.4, RP11-347H15.6, ENPP7P13, RP11-369J21.11, CTD-2206N4.1, CTD-2309H9.4, OFD1P18Y, RP11-593P24.4, RP11-5C23.4, AC151960.1, DRAXINP1, RP11-183C12.1, TSPY9, AC063976.2, YPEL5P3, OR5BE1P, RP11-359B20.5

Transcription factor: SOX1 (SRY-box transcription factor 1)
